Organism: Rattus norvegicus
Source: miEAA, GO Annotations indirect mature

microRNAs (2):
- rno-miR-19b-3p
- rno-miR-27a-3p

microRNA set: enamel mineralization (GO:0070166)
